Organism: Homo sapiens
Source: Rat Genome Database disease ontology annotations
Evidence codes: IAGP association of genotype and phenotype; ISS sequence or structural similarity

Genes annotated directly (2):
- LMBRD2 (LMBR1 domain containing 2): IAGP from ClinVar PMID:25741868
- GNAO1 (G protein subunit alpha o1): IAGP from ClinVar; IAGP from OMIM; IAGP from ClinVar PMID:23993195; 5 more

Disease: neurodevelopmental disorder with involuntary movements
A movement disease characterized by delayed psychomotor development and infantile or childhood onset of hyperkinetic involuntary movements, including chorea and athetosis that has material basis in heterozygous mutation of the GNAO1 gene on chromosome 16q13.
Identifier: DOID:0112276
Synonyms: NEDIM
Parent terms: is a autosomal dominant disease; is a movement disease; is a Neurodevelopmental Disorders
